Organism: Homo sapiens
Source: GeneSigDB
Tissue: Stomach
Study organism: Human
Platform: affy_U133Plus2
Source paper: PMID 18321301, Table2d1

Genes (5):
CAND1, KPNA4, MBD4, SCFD1, SMARCA4

Signature: Stomach_Galamb08_6genes
Table 2d Genes differentially expressed (RMA and MAS 5 overlaps) between the subgroups HP+ ER vs. normal
